# blepharochalasis

Organism: Homo sapiens
Source: Rat Genome Database disease ontology annotations
Evidence codes: IAGP association of genotype and phenotype

An eyelid disease that is characterized by exacerbations and remissions of eyelid edema, which results in a stretching and subsequent atrophy of the eyelid tissue, leading to the formation of redundant folds over the lid margins.

Genes annotated directly (2):
- FLNA (filamin A): IAGP from ClinVar
- TGFBR1 (transforming growth factor beta receptor 1): IAGP from ClinVar PMID:25741868

Identifier: DOID:348
Synonyms: superior blepharochalasis
Parent terms: is a eyelid disease
